adenyl ribonucleotide binding
Sus scrofa, Gene Ontology annotations

Binding to an adenyl ribonucleotide, any compound consisting of adenosine esterified with (ortho)phosphate or an oligophosphate at any hydroxyl group on the ribose moiety.

Identifier: GO:0032559
Parent terms: is a adenyl nucleotide binding; is a purine ribonucleotide binding
Child terms with annotated genes: ATP binding (1222); AMP binding (7); cAMP binding (14); ADP binding (24); 3'-phosphoadenosine 5'-phosphosulfate binding (2); 2',3'-cyclic GMP-AMP binding (1)
Aspect: molecular function
Further genes annotated only to more specific terms: 1243
Evidence codes: IEA electronic annotation

Genes annotated directly (1):
- ATP5F1A (ATP synthase F1 subunit alpha): enables, IEA
